Organism: Candidozyma auris
Source: Gene Ontology annotations
Aspect: biological process
Evidence codes: IEA electronic annotation

Genes annotated directly: acts upstream of or within, IEA (8):
B9J08_000658, B9J08_001152, B9J08_002430, B9J08_002673, B9J08_002736, B9J08_003168, B9J08_004647, CJI97_004596

Further genes annotated to more specific terms (8):
B9J08_001647 B9J08_002160 B9J08_002645 B9J08_002749 B9J08_003689 B9J08_004363 CJI97_002698 UBR2

GO term: proteasome-mediated ubiquitin-dependent protein catabolic process
The chemical reactions and pathways resulting in the breakdown of a protein or peptide by hydrolysis of its peptide bonds, initiated by the covalent attachment of ubiquitin, and mediated by the proteasome.
Identifier: GO:0043161
Synonyms: proteasomal pathway; proteasomal ubiquitin-dependent protein breakdown; proteasomal ubiquitin-dependent protein catabolic process; proteasomal ubiquitin-dependent protein catabolism; proteasomal ubiquitin-dependent protein degradation
Parent terms: is a ubiquitin-dependent protein catabolic process; is a proteasomal protein catabolic process
Child terms with annotated genes: anaphase-promoting complex-dependent catabolic process (3); SCF-dependent proteasomal ubiquitin-dependent protein catabolic process (1); ubiquitin-dependent protein catabolic process via the N-end rule pathway (1); cytoplasm protein quality control by the ubiquitin-proteasome system (3)
